Organism: Homo sapiens
Source: Harmonizome dataset Reactome Pathways 2024
Set type: pathway
Association: protein-pathway associations from curated pathways
Measurement: association by literature curation

Genes (15):
WNT5A, PRKCG, AP2S1, PRKCB, AP2M1, FZD4, CLTB, CLTA, AP2A1, DVL2, CLTC, AP2A2, PRKCA, ARRB2, AP2B1

Gene set: WNT5A-dependent internalization of FZD4
Link: https://reactome.org/PathwayBrowser/#/R-HSA-5099900
